Organism: Homo sapiens
Source: Harmonizome dataset HuGE Navigator Gene-Phenotype Associations
Set type: phenotype
Association: gene-phenotype associations by automated GWAS curation
Measurement: genetic association by text-mining

Genes (352):
MAGI2, TGFB1, PPARG, CCL11, CLIC1, EED, ACE, IL6, FAS, IL1R2, MMP8, SLC22A5, ZPBP2, RAVER2, CXCL9, GCKR, HLA-DQA1, GSTP1, RUNX3, CIITA, NOS1, MYD88, POU2F1, HP, IL10RA,
LOC400867, NOTCH4, IL2RB, CLEC2D, KRAS, STAT3, PRDM1, CREM, LPL, MT-TS1, GPC5, CCR6, CCL2, HNF4G, SFTPD, BPI, ZAP70, HLA-G, LMAN1, CEP72, CLSTN2, NELL1, RNASE3, CLDN4, CUL2,
CARD8, TIMP3, HLA-DRB4, NFKBIL1, IL19, HLA-B, HLA-DRB1, CXCR1, TRAF6, IL20, PTGS1, HLA-DRA, F13A1, DCC, NR1H4, ADAD1, CCNY, TNFRSF6B, RFC1, NPSR1, BANK1, ABCB1, CHRNA3, TNFRSF17, TNFRSF1A,
MTMR3, TLE1, PTGS2, NOS2, CCL24, HLA-A, NOS3, MICB, IL5, HNRNPA1P70, F5, PER3, IL7R, KIR2DL3, ULK1, ICOSLG, CEP43, SELENOS, GNA12, CXCR4, LAMB1, XRCC1, JAK2, IL17F, NOX3,
C10orf67, TNFRSF1B, TNFSF15, APEX1, DEFA5, RAC1, STAT4, PLA2G7, CADM2, SLC11A1, ATG16L1, CXCL8, S100Z, IL2, IL33, UCP2, IL33R, SBNO2, ABCC4, IL27, IL2RA, IL10RB, HLA-DQB1, MTRR, IL13,
GTF2E2, TLR2, MMP10, REEP6, SLC22A4, NR1H2, VTCN1, CLEC10A, RUNX1, GSTT1, NR1I2, CDKAL1, GAS7, ZPBP, PHOX2B, MMP2, ELMO1, NLRP3, CYP2A6, PRRC2A, CAT, TRAF3IP2, GLP2R, RNF186, IL17A,
TRIB1, XBP1, IL22, HERC2, AOC1, MUC19, MIR499A, BRAF, CLDN2, CCR5, IL1R1, MEP1A, SPP1, NAT1, GRM8, TNF, CDH1, AGER, TIMP2, TCN2, IGSF6, LACC1, SERPINA1, KIF21B, F2,
CYP3A5, REL, PARD3, EPX, CXCR2, GPSM3, CYP2D6, IL18, IL1B, ITPA, MST1, FCGR2A, IFITM3, SLC22A23, LRRK2, CD209, IRAK3, APC, MMP3, ADRA2A, ITLN1, LCT, CDH3, FCGR3A, FCGR3B,
PTPN22, IL1RN, KLRC4, CALCOCO2, OLIG3, SOD2, BSN, HMOX1, MTR, MTHFR, ITGB6, PPP2R5E, SMAD2, FAF1, IL6STP1, TPMT, PSMG1, SLC26A3, IBD2, VIM, IRF5, HPRT1, IRGM, DEFB1, VDR,
FIS1, GPBAR1, IL26, MMP1, CAVIN1, ICAM1, HNMT, ZMIZ1, CD40, NFE2L2, IL17REL, NR3C1, DAP, TLR1, DAGLB, MBL2, IL1A, PLA2G2E, MMP13, IFNG, CCL26, NKX2-3, OTUD3, NCF4, MST1R,
CD24, NFKB1, MEFV, IL38, PTPN2, GALNT2, GSTM1, PTGER4, AGR2, PPP3R2, CD14, PDCD1, CIBAR2, TNFRSF14, SLC15A1, IL10, MAP3K1, IBD5, CYBA, HSPA1L, GSDMB, STAT6, SLC23A1, APOE, IL11,
HTATIP2, LYRM4, FOS, CLDN1, PBX2, CCND1, TP53, HLA-C, UGT1A7, BTNL2, MORC4, FUT2, TLR6, MMP14, KIR2DL2, ECM1, MMP9, GGH, SLC25A38P1, MIR146A, CNR1, TIMP1, EMSY, NAT2, CYP3A4,
BLTP1, ZNF365, OR5V1, TRIM66, TLR9, DLD, PADI4, GNE, IL18RAP, IFITM1, ARPC2, TIMP4, OCTN3, MYO9B, IL12B, MIR196A2, UBE2L3, IL4, MLH1, CXCL12, TNFSF10, IL23R, MIF, CARINH, STX8,
CCL5, CLEC4A, HNF4A, ORMDL3, IL21, LTA, PTPN6, MMP12, NOD1, PTPN11, DRD2, TAB2, MMP7, FKBP5, CTLA4, HSPA2, CARD9, CCL3, TF, NQO1, HSPA1B, TLR4, DLG5, PUS10, NOD2,
TNFAIP3, LSP1

Set: Colitis, Ulcerative
